# PMC6888337 F11

Organism: Homo sapiens
Source: Enrichr library PFOCR Pathways 2023
Set type: genes read from a pathway figure of a published paper
Resource: https://pfocr.wikipathways.org/

Genes (12):
- VLDLR (very low density lipoprotein receptor)
- YWHAZ (tyrosine 3-monooxygenase/tryptophan 5-monooxygenase activation protein zeta)
- PLIN2 (perilipin 2)
- FASN (fatty acid synthase)
- PLIN1 (perilipin 1)
- YWHAH (tyrosine 3-monooxygenase/tryptophan 5-monooxygenase activation protein eta)
- IRS2 (insulin receptor substrate 2)
- FADS2 (fatty acid desaturase 2)
- FADS1 (fatty acid desaturase 1)
- SMPD2 (sphingomyelin phosphodiesterase 2)
- SCD (stearoyl-CoA desaturase)
- PNPLA3 (patatin like domain 3, 1-acylglycerol-3-phosphate O-acyltransferase)

Study: PMC6888337
